Transcription factor: ERG (ETS transcription factor ERG) (part 9 of 11)
Species: Homo sapiens
Database: UniBind robust binding sites
Method: ChIP-seq peaks with a well-placed motif match, within 1000 bases of a transcription start site; from most of the collection's experiments

Genes with a site, most supported first, continued:
IMPDH2, AC137630.3, GMPPB, SEMA3F, GNAT1, SEMA3B, MIR6872, ABHD14A, AC097015.1, ENSG00000240708, RNU6-139P, ADAMTS9, UBA3, LMOD3, RN7SL418P, LOC124909396, CNTN3, ENSG00000272710, ENSG00000290410, ROBO2, TMEM183AP5, LOC105377198, ARL13B, RIOX2, LOC105373999,
GPR15, MIR3921, ADGRG7, ALCAM, MYH15, TRAT1, ENSG00000240766, CD200, BTLA, ZBTB20-AS5, IGSF11, RPL10P7, POPDC2, CFAP91, ENSG00000285585, AC126182.3, RNU4-62P, RN7SL172P, ENSG00000250174, RNU6-232P, ENSG00000280053, AC112482.2, LINC02016, AC117480.1, RNU2-37P,
RUVBL1-AS1, EFCC1, ENSG00000206417, PLXND1, LOC124906284, AC130888.1, CPNE4, RAB6B, ENSG00000240006, LINC01210, CLDN18, DZIP1L, ENSG00000286396, PCOLCE2, PAQR9, PAQR9-AS1, AC093001.2, ENSG00000239408, WDR70P1, ENSG00000282502, GPR171, SETP11, AC026347.1, ARHGEF26, ARHGEF26-AS1,
MME, RPL6P7, AC104472.1, ENSG00000240489, ENSG00000230457, LINC00880, PTX3, SHOX2, SCHIP1, LINC01322, MTND4LP10, ENSG00000242178, LRRC77P, RNU6-315P, FNDC3B, MIR7977, TBL1XR1, LINC02015, KCNMB2, ENSG00000289859, THPO, ENSG00000289500, LINC02069, DGKG, AC112907.1,
MCF2L2P1, ENSG00000289971, MIR28, ENSG00000236182, ENSG00000232874, ENSG00000288979, FAM43A, LOC107984010, AC124944.3, SDHAP1, AC024560.1, AC024560.5, ENSG00000290937, LOC100288172, ZNF732, ABCA11P, SLC49A3, AC139887.1, CTBP1-AS, MSANTD1, ENSG00000286900, ENSG00000284727, ENSG00000290888, NSG1, ENSG00000279859,
MRFAP1L1, ENSG00000245468, ENSG00000258507, LOC107986178, RAB28, KLF17P2, FGFBP2, AC104656.1, PACRGL, RPL31P25, ENSG00000289849, ADGRA3, AC016687.2, AC110790.1, ENSG00000279386, KLF3, FAM114A1, MIR574, ENSG00000224097, AC095057.3, AC105389.1, ENSG00000250863, LOC100506444, GSX2, NMU,
AASDH, ENSG00000269921, ARL9, ENSG00000280285, SPINK2, LOC100419046, TMPRSS11F, FTLP10, ENSG00000251685, RNU6-784P, ENSG00000270098, GC, NPFFR2, ENSG00000270665, ENSG00000248641, UMLILO, INKILN, CXCL6, PPBPP1, PPBPP2, EPGN, CDKL2, PPEF2, ART3, AC092674.1,
CXCL13, HMGB1P44, BMP3, SLC66A2P2, PLAG1P1, RNU6-469P, NAP1L5, ENSG00000248019, HPGDS, BMPR1B, UNC5C, ENSG00000271474, ENSG00000227118, ADH4, PPP3CA-DT, ENSG00000286124, CENPE, AC004053.1, PPA2, LRIT3, ENSG00000251464, ENSG00000250966, AC106864.1, AC104779.1, AC097173.2,
LTV1P1, QRFPR, SMIM43, PP12613, BBS7, BBS7-DT, FAT4, LINC02615, AC082650.2, RN7SL382P, UCP1, LINC02432, HHIP, AC092435.1, RN7SL254P, RNF175, SFRP2, DCHS2, PDGFC, ENSG00000287226, ENSG00000280140, GASK1B, NUDT19P5, LOC101928007, NPY1R,
MARCHF1, ENSG00000248162, APELA, TRIM60, RNU6-1336P, LOC124900810, LOC105377557, LINC01098, LOC112268472, ING2-DT, LOC124900824, MIR3945, ENSG00000289139, ENSG00000289197, CCDC110, ENSG00000249679, FAT1, TRIML2, CEP72, ENSG00000249650, TPPP, ENSG00000289088, AC122719.3, LINC02982, ENSG00000249808,
ENSG00000278913, ENSG00000248537, ENSG00000271980, AC092336.1, LOC100420683, ENSG00000251112, ENSG00000286970, ENSG00000250448, H3P18, CDH12, AC008825.1, ENSG00000259786, ENSG00000250984, PDZD2, LOC124900637, LINC02160, RXFP3, UGT3A2, CPLANE1, TTC33, AC034222.2, SELENOP, ENSG00000188850, ISL1-DT, FST,
IL31RA, ENSG00000251435, LOC101928505, LINC03122, LOC643307, HTR1A, ENSG00000248846, ENSG00000249352, LOC101928924, BDP1, ZNF366, ENSG00000249743, IQGAP2-AS1, F2RL2, ARSB, ANKRD34B, RASGRF2, ENSG00000251450, ENSG00000251001, AC008539.1, CETN3, CETN3-AS1, ADGRV1, RPS18P7, AC008799.2,
AC026780.1, ENSG00000248528, AC026408.1, FAM81B, TSLP, STARD4, EPB41L4A-AS3, HMGN1P15, TICAM2, ENSG00000249249, CDO1, PRDM6, LINC02240, ENSG00000250329, ENSG00000251680, RNU7-53P, ACSL6-AS1, ENSG00000231585, PDLIM4, ENSG00000197536, ENSG00000283782, KIF3A, ENSG00000288758, ENSG00000250564, TXNDC15,
EPIST, TGFBI, VTRNA2-1, Vault-3, SMAD5-AS1, SPOCK1, NPY6R, PKD2L2, ENSG00000250159, ENSG00000120709, MZB1, ENSG00000250692, HBEGF, MIR6831, DND1, VTRNA1-3, PCDHAC1, PCDHB2, PCDHB3, ENSG00000279472, PCDHB9, PCDHB10, PCDHB15, PCDHGA3, PCDHGB3,
PCDHGA6, PRELID2, LOC100288484, ENSG00000250346, HTR4, MIR378A, ENSG00000251583, NDST1, AC011374.1, GLRA1, HAND1, LINC02202, LINC01932, GABRA1, RPS15P6, ENSG00000253978, FOXI1, KCNMB1, KCNIP1-OT1, ENSG00000253445, AC008429.3, LINC01485, ENSG00000251670, MIR4634, THOC3,
ENSG00000289731, ENSG00000290935, AC139493.2, ARL10, SNCB, EIF4E1B, AC113391.1, LINC01574, FAM193B, ENSG00000272459, ENSG00000246596, ENSG00000290968, AC008659.1, ENSG00000250999, RNU6-1036P, SNORD96A, FOXF2, MIR6720, AL031768.1, ENSG00000229282, TUBB2A, LINC02525, ENSG00000216657, FARS2-AS1, ENSG00000230570,
ENSG00000183674, ENSG00000229401, AL139807.1, TMEM170B, GFOD1, ENSG00000237786, RNU7-133P, ENSG00000285639, AL109914.1, ENSG00000289958, 5S_rRNA, MYLIP, ENSG00000217078, KIF13A, MRS2, ENSG00000219682, SLC17A2, H2BC4, ENSG00000291336, ENSG00000216331, H2AC11, H3C10, H4C12, H2BC16P, H1-5,
NKAPL, ENSG00000204709, HCG15, ENSG00000176998, HLA-V, RNF39, ENSG00000229068, LINC00243, SFTA2, ENSG00000233529, MICB-DT, LST1, PRRC2A, ENSG00000289375, AL645941.1, ENSG00000230313, CLPS, TBC1D22B, TMEM217, TMEM217B, ENSG00000286672, CMTR1, MDGA1, APOBEC2, ENSG00000225690,
GNMT, MRPL14, RCAN2, RCAN2-DT, C6orf141, TFAP2B, RNU6-626P, PHF3, ENSG00000227706, AL713998.4, COL19A1, LOC124901508, LOC100132834, ENSG00000232422, OOEP, OOEP-AS1, CD109-AS1, HMGN3-AS1, ENSG00000231533, RIPPLY2, AL139232.1, SNORD50B, AL450338.2, GABRR2, LOC644269,
ENSG00000289988, RNU6-897P, RNU6-527P, ENSG00000279398, RNU6-653P, ENSG00000218803, LOC124901497, MARCKS, ENSG00000234117, VGLL2, ENSG00000287253, ENSG00000217330, NKAIN2, VIM2P, ENSG00000217404, RSPO3, ENSG00000288977, TARID, ENSG00000290029, AL135902.2, IL20RA, NHSL1, RPS3AP23, LOC100131041, FBXO30,
EPM2A-DT, ULBP3, ENSG00000213089, AL133260.2, ENSG00000223039, AL078582.1, OPRM1, TMEM242, ENSG00000271040, ENSG00000226032, LOC124901449, RPL21P69, DKFZp451B082, Z97205.2, PRR18, CCR6, LOC107986550, BX322234.2, ENSG00000288959, LINC03014, LINC03015, PRKAR1B-AS2, PRKAR1B-AS1, ENSG00000205971, LOC107986760,
ENSG00000288792, AMZ1, AC073316.2, RPL21P72, ENSG00000287541, ENSG00000188365, AC093620.1, FSCN1, LOC107986763, ENSG00000230879, AC073333.1, AGR2, LINC01162, ENSG00000105889, AK3P3, LOC100506236, HOXA2, ENSG00000253552, HOXA6, ENSG00000272801, ENSG00000273433, HOXA10-AS, MIR196B, AC004549.1, AC005013.1,
TRIL, SCRN1, PLEKHA8, MTURN, LOC105375216, AC007036.3, MIR550A1, MIR550B1, AC006027.1, ENSG00000290103, AC004691.1, AQP1, TBX20, ENSG00000289335, SFRP4, TRGV5, TRGV1, LOC124901619, STK17A, PGAM2, POLD2, ABCA13, AC020743.2, EGFR-AS1, ENSG00000213642,
BNIP3P11, CRCP, ENSG00000290090, ENSG00000289177, GTF2IRD1P1, ENSG00000232546, AC005482.1, CT66, GALNT17, ENSG00000277072, ENSG00000289346, ENSG00000290833, ENSG00000219039, ENSG00000227038, RPL7P30, SEMA3D, RUNDC3B, FAM237B, LRRD1, TFPI2, ENSG00000234695, TMEM130, CYP3A51P, AZGP1, MIR4658,
STAG3, GPC2, ENSG00000289760, AGFG2, VGF, ENSG00000278586, RNU6-1136P, PUS7, AC004917.1, IMMP2L, ENSG00000287011, ENSG00000231210, MIR6132, AC003084.1, ANKRD7, CPED1, WNT16, RPL18P4, ENSG00000280347, FSCN3, ENSG00000292309, ENSG00000273270, GARIN1A, RNA5SP242, RNA5SP243,
KCP, MIR182, ENSG00000277269, MESTIT1, ENSG00000236281, PLXNA4, LOC100506937, LRGUK, AKR1B10, NUP205, FAM180A, ENSG00000289600, CHRM2, RNU6-1272P, BRAF, AC004918.4, TRBV4-1, TRBV6-6, TRBV7-9, TRBV12-4, TRBV12-5, ENSG00000288882, ENSG00000179420, ENSG00000290761, ENSG00000270729,
RNY3, AC073314.1, AC005586.2, GIMAP4, AOC1, MIR3907, ENSG00000289248, LOC105375587, AC008060.2, LOC124901789, DYNC2I1, CLN8-AS1, MIR596, LOC105377779, KBTBD11-AS1, AC019257.2, ENSG00000289473, ANGPT2, ENSG00000284655, LOC105379224, MFHAS1, RNA5SP252, ENSG00000253695, PINX1, ENSG00000284724,
LOC102725080, AC011586.1, SLC7A2, ENSG00000283402, ENSG00000270255, RNA5SP257, AC015468.3, AC021613.1, HR, HRURF, PIWIL2, ENSG00000254064, LOC254896, ENSG00000284956, ENSG00000289461, STC1, MIR3622B, MIR3622A, LOC101929470, AC131254.2, WRN, PURG, AC124067.2, ADGRA2, LINC03042,
HTRA4, ENSG00000253665, TCIM, SFRP1, ENSG00000253884, ENSG00000255166, ENSG00000253186, LINC00293, ENSG00000215177, ENSG00000286878, ENSG00000289095, ST18-AS3, ALKAL1, ENSG00000206144, ENSG00000226098, PLAG1, LOC101929488, FAM110B, AC022182.1, AC022182.2, BHLHE22, BHLHE22-AS1, ADHFE1, ENSG00000285791, AC009879.4,
PPP1R42, LINC01592, MSC, RPS20P20, AC087672.1, HNF4G, ZFHX4-AS1, ZNF704, ENSG00000290914, CA2, ENSG00000253549, DCAF4L2, CDH17, RAD54B, PLEKHF2, ENSG00000253105, CPQ, ENSG00000278914, OSR2, ENSG00000253217, RPS20P23, NACA4P, LINC02845, AP001208.1, UBR5,
ENSG00000271612, AP000428.1, AC091010.1, RSPO2, LOC101060000, TMEM74, ENSG00000248050, KCNV1, AC027451.1, ENPP2, AC108136.1, ENSG00000253819, ENSG00000243498, LOC392266, RNU6-756P, CCAT2, POU5F1B, MIR1205, MIR3686, ENSG00000229140, MIR5194, KCNQ3, LOC101927822, AC105180.1, MIR30D,
LINC01591, LINC02055, FAM135B, AC107375.1, MIR151A, ENSG00000280035, LOC101928087, ENSG00000289411, PSCA, ENSG00000247317, GPIHBP1, LOC100310756, MROH6, ENSG00000254812, ENSG00000254973, TMEM276-ZFTRAF1, AF186192.3, ENSG00000229875, DMRT2, SLC1A1, AL135786.2, LURAP1L-AS1, ENSG00000289185, RNU6-1260P, RN7SL98P,
ENSG00000278754, LINC03041, BNC2-AS1, ENSG00000285169, CNTLN, ENSG00000231909, IFNA2, IFNE, ENSG00000277653, NOP56P2, AL451137.2, TEK, MOB3B, ENSG00000285103, RPS11P4, SUGT1P1, ENSG00000231991, TRBV23OR9-2, SNORD121A, UBAP1, SPMIP6, CCL21, LOC100420114, SPATA31G1, TPM2,
FAM221B, ENSG00000285645, OR13J1, AL450267.1, ENSG00000229273, GLIDR, BX255923.1, PGM5P2, AL512625.2, ENSG00000184523, LERFS, ENSG00000232815, ENSG00000172014, ANKRD20A3P, ENSG00000290971, PABIR1, PRKACG, TJP2, LOC101927234, RORB, PCA3, GADD45G, ENSG00000229694, LINC00484, NFIL3,
WNK2, AL161729.1, ENSG00000237212, AL133477.3, HABP4, ENSG00000254633, MIR1302-8, TMOD1, GALNT12, LOC124902229, GRIN3A, ENSG00000232896, MUSK, ENSG00000271631, LINC00474, LOC101928797, MEGF9, GGTA1, TTLL11, AL162424.1, OR1B1, GPR21, MIR181A2HG, RNU4-82P, ST6GALNAC6,
ST6GALNAC4, DNM1, AL359091.4, SLC27A4, ENSG00000251184, DOLPP1, AL592211.2, AL353803.2, AL391056.2, ENSG00000234789, AL136141.1, GPRACR, PLPP7, POMT1, LINC02247, COL5A1, FCN1, LINC02907, LOC101928525, QSOX2, CCDC187, LCN10, LCN6, ENSG00000273066, FUT7,
ENSG00000279073, AL807752.2, TMEM210, CYSRT1, NRARP, PNPLA7, ENSG00000255585, MT-TT, MT-TP, CSF2RA, HADHBP1, HMGN1P33, ARHGAP6, FAM9C, AC079171.1, LINC01203, RAB9A, ENSG00000226536, LOC101928389, ADGRG2, YY2, AC004470.1, ACOT9, LANCL3, H2AP,
H2AL3, LOC124905176, ENSG00000289127, AL592164.2, ENSG00000226641, GPR34, MAOA, ENSG00000270069, VEZTP1, ENSG00000270499, SLC38A5, ERAS, CLCN5, SHROOM4, TRO, USP51, ENSG00000236813, AMER1, VSIG4, RNU6-394P, AL158141.1, DGAT2L6, LOC107985688, ZMYM3, ENSG00000237265,
LOC100129291, ERCC6L, XIST, ENSG00000278039, COX7B, GPR174, APOOL, LOC100420872, ENSG00000252296, ARMCX1, ARMCX2, GPRASP1, TCEAL4, TCEAL1, RADX, COL4A5, IRS4, ENSG00000237863, PLS3-AS1, GLUD2, ENSG00000237331, RNU6-122P, RPL36AP54, MIR505, HAPSTR2,
GPR50-AS1, LOC124905237, ENSG00000224963, RENBP, AC245140.1, VBP1, TBL1Y, ENSG00000114374, ENSG00000286009, UTY, ENSG00000241859, FAM87B, ENSG00000290784, KLHL17, C1orf159, MIR429, AL390719.2, CFAP74, AL139246.4, HES5, ENSG00000228037, TTC34, PRDM16-DT, ENSG00000227589, TP73-AS2,
AL365330.1, ENSG00000233304, LINC01777, ENSG00000289893, CHD5, DNAJC11, ENSG00000228750, ENSG00000237728, AL359881.2, Z98884.1, ENSG00000238290, SLC45A1, SLC2A7, AL928921.1, PIK3CD-AS1, CLSTN1, ENSG00000280113, RN7SL731P, AL354956.1, TARDBP, NPPA, ENSG00000275915, NPPB, ENSG00000215909, RNA5SP41,
ENSG00000234607, SRARP, AL355994.3, CLCNKB, AL451042.1, AL137802.1, RNU1-5P, RCC2-AS1, ENSG00000236648, AKR7A3, RNU4-28P, RNF186, RN7SL304P, ENSG00000226664, FAM43B, ECE1-AS1, ENSG00000289715, LDLRAD2, HSPG2, C1QA, ENSG00000289692, RNU6-514P, RNU6-135P, TCEA3, ENSG00000215905,
MYOM3, ENSG00000230703, IL22RA1, LINC02800, RPL26P8, CLIC4, AL031432.1, AL606491.1, AUNIP, AL033528.2, SLC30A2, AL391650.2, FAM110D, CATSPER4, CEP85, CRYBG2, LIN28A, NPM1P39, ENSG00000224311, ENSG00000231207, THEMIS2, RN7SL559P, ENSG00000228589, RNU6-176P, ENSG00000279443,
SNORA44, LINC01778, LOC400748, TINAGL1, ENSG00000229167, HCRTR1, COL16A1, AL136115.2, TSSK3, FAM229A, ZBTB8A, SYNC, FNDC5, RPL18AP4, AZIN2, ENSG00000278997, ZNF362, AL513327.1, MIR3605, GJA4, ENSG00000228348, TFAP2E, AL139286.2, MIR5581, RSPO1,
EPHA10, AL929472.3, RPS2P13, SNORA63, ENSG00000286552, AL442071.2, HEYL, HPCAL4, RNU7-121P, BMP8B-AS1, RNU6-1237P, EXO5, ENSG00000238287, RIMS3, ENSG00000233118, GUCA2A, ATP6V0CP4, LOC124904715, PTPRF, ENSG00000233514, OOSP1P1, RPS8, SNORD46, AL592166.1, SNORD55,
HECTD3, PRDX1, ENSG00000232467, ENSG00000227857, LURAP1, DMBX1, TMEM275, LINC01738, RPL21P25, AL391844.1, BEND5, AC099788.1, AGBL4, ENSG00000237130, TTC39A-AS1, ENSG00000265815, PODN, ENSG00000226938, DMRTB1, SSBP3, AL035415.1, FAM151A, AL603840.1, ENSG00000260971, DAB1,
AL592431.1, LINC01748, RNU6-1177P, RPSAP65, ENSG00000228056, ENSG00000233877, ENSG00000231622, ENSG00000248458, LOC124900434, C1orf141, RNU6-1031P, AL117353.1, PIN1P1, MIR186, NEGR1-IT1, ERICH3, AC099786.3, ENSG00000181227, LOC100418965, ST6GALNAC5, ENSG00000233099, RNA5SP20, NSRP1P1, NEXN-AS1, RNA5SP22,
MGC27382, IFI44L, HNRNPA1P64, SYDE2, CLCA1, CLCA4, LINC02801, GBP1, GBP5, AC093423.2, SNORD3G, ENSG00000225446, LINC02609, BRDT, PRKAR1AP1, ARHGAP29, ARHGAP29-AS1, ENSG00000232857, ENSG00000230434, DPYD-AS2, LINC01776, ENSG00000241073, LRRC39, AL445928.2, VCAM1,
OLFM3, LOC401957, ENSG00000237897, RPL7L1P21, ENSG00000228076, SYPL2, GSTM2, GSTM1, GSTM3, SLC6A17, ENSG00000282852, KCNA10, OVGP1, C1orf162, INKA2, INKA2-AS1, KCND3-IT1, OLFML3, DENND2C, TSPAN2, MAB21L3, AL390066.2, MIR548AC, MIR320B1, FTH1P22,
AL157904.1, WARS2, WARS2-AS1, RPL6P2, AL359915.1, LINC01780, ENSG00000223804, ENSG00000290569, ENSG00000290999, FCGR1BP, SRGAP2C, RUMY2, RNVU1-17, RNVU1-23, ENSG00000290735, MIR6736, ANKRD35, ENSG00000290578, RNU1-151P, CCT8P1, LOC128071544, AC241644.3, GJA5, AC239803.1, PDZK1P1,
RNVU1-22, AC245100.1, ENSG00000274020, ENSG00000285062, H2BC18, H3C13, H2BC19P, H2AC18, ENSG00000290791, SV2A, MTMR11, ENSG00000285554, HORMAD1, RNU6-1309P, ANXA9, RN7SL444P, AL391069.1, AL391335.1, RIIAD1, AL589765.7, ENSG00000234614, RPTN, ENSG00000233792, CCDST, HRNR,
CRCT1, LCE2A, LCE1A, PRR9, S100A3, S100A14, AL513523.4, ENSG00000285779, AQP10, PSMD8P1, TDRD10, SHE, ENSG00000287064, ENSG00000289103, DCST2, EFNA1, MUC1, ASH1L-AS1, ENSG00000246203, ENSG00000234937, ENSG00000288835, AL365181.1, HAPLN2, AL590666.4, AL590666.1,
ENSG00000286073, ENSG00000233712, FCRL3, SMIM42, OR10T1P, OR10R3P, PYHIN1, AIM2, ENSG00000225670, FCER1A, ENSG00000196266, RPL27AP2, ATP1A4, CASQ1, VANGL2, AL121985.1, ENSG00000275801, AL590714.1, TOMM40L, PCP4L1, CFAP126, ENSG00000288670, RPS23P10, FCGR3A, FCRLB,
ENSG00000254706, SH2D1B, DDR2, ENSG00000225122, RNA5SP63, PBX1, RPS13P1, MIR3658, ENSG00000203307, LOC112268276, AL596087.3, ENSG00000234142, CNN2P10, ENSG00000227776, RCSD1, ENSG00000227722, AL031726.2, CCDC181, SELE, ENSG00000288139, Z97200.1, RPL4P3, SLC9C2, ENSG00000270084, ENSG00000181101,
BRINP2, ENSG00000224968, ENSG00000213058, ANGPTL1, LOC124900432, NPHS2, RNU5F-2P, ENSG00000229407, RPSAP16, LOC124904687, ENSG00000225857, AL162431.1, ENSG00000289573, ENSG00000232096, ENSG00000228918, RPL18P2, LOC100129573, ENSG00000290066, ENSG00000285847, RNU7-13P, ENSG00000238061, PDC-AS1, ENSG00000288562, LINC01036, RGS1,
KCNT2, ENSG00000235748, CRB1, LOC124904478, ENSG00000228530, RNU6-570P, ENSG00000229220, LOC124900414, MROH3P, AC103925.1, TNNI1, ENSG00000223396, GPR37L1, UBE2T, ENSG00000224671, RNU6-487P, ENSG00000229652, ENSG00000237379, KISS1, LOC124900453, NFASC, AC096675.1, ENSG00000225063, NUCKS1, PM20D1,
SLC26A9, RAB7B, RUMY1, PFKFB2, YOD1, C4BPB, C4BPA, ENSG00000231648, CAMK1G, HSD11B1-AS1, SYT14, NTRAS, RN7SKP98, SNORA16B, ENSG00000224535, ENSG00000226036, LINC00538, ENSG00000223869, AL450990.1, SPATA17-AS1, ENSG00000228536, BPNT1, ENSG00000231529, MTARC2, HLX-AS1,
ENSG00000289880, CCDC185, LOC101927143, ENSG00000234476, AC092811.1, AL591895.1, ENSG00000213032, AL353689.3, WNT3A, TRIM11-AS1, TRIM17, H2BC27P, ENSG00000215811, ENSG00000288862, CAPN9-AS1, LOC124904546, C1orf198, ENSG00000223393, ENSG00000287450, ENSG00000223982, ENSG00000224436, RN7SL299P, AL360006.1, AL355472.3, AL161640.3,
AL161640.1, LOC124900421, AL160408.2, ENSG00000228044, LINC02971, RPL23AP23, ENSG00000235674, MIR1537, AL139161.1, ENSG00000235371, AL359921.2, ACTN2, ENSG00000289628, ENSG00000227854, LOC105373223, ADH5P3, GREM2, ENSG00000215802, RGS7, LOC124904601, ENSG00000272865, RPL10AP5, PLD5, ENSG00000289439, AL645465.1,
AL591848.4, ENSG00000252011, LOC105373273, AC104335.1, LOC102724446, OR13G1, OR11L1, OR2AJ1, OR2AK2, DIP2C, AL157709.1, ADARB2, AL731533.1, PITRM1-AS1, LOC124902537, AL139280.1, ENSG00000233117, LINC00705, ENSG00000205488, ENSG00000229664, RPL32P23, ENSG00000201581, LINC00707, LOC105376387, ENSG00000289239,
LINC02642, ENSG00000230121, ITIH5, AC025946.1, AL583859.1, ENSG00000279575, AL136369.2, ENSG00000228027, CELF2-AS2, ENSG00000280086, ENSG00000289395, RNU6ATAC39P, AL139405.1, LOC105376429, TRDMT1, SLC39A12-AS1, CACNB2, ENSG00000239539, AC069549.2, AMD1P1, NEBL, ENSG00000231920, LUZP4P1, MIR1915HG, C10orf67,
C10orf67-AS1, ENSG00000223928, ENSG00000277563, ENSG00000289188, ENSG00000228667, ENSG00000289350, RNA5SP307, LINC02652, RNU6-270P, ENSG00000271220, ENSG00000274985, ENSG00000289386, CCND3P1, RN7SL63P, ENSG00000234814, ENSG00000235113, MTND4LP11, AL121748.1, ELOBP4, RPL7P37, AL132657.1, ZNF37A, ENSG00000283930, ENSG00000233832, LOC441666,
LINC00839, ENSG00000272387, LINC01518, ENSG00000223910, ENSG00000224162, CXCL12, EIF2AP4, RASSF4, TMEM72-AS1, AL353801.3, CEP164P1, OR13A1, ALOX5, RPL23AP61, SYT15, ENSG00000251079, ENSG00000290453, FRMPD2, AC068898.2, FAM170B, CHAT, ENSG00000226389, AC069547.2, MIR605, ENSG00000289270,
SNRPEP8, AC016396.1, AC016396.2, LOC102724768, FAM13C, AL592430.2, ENSG00000254271, RHOBTB1, LOC107984236, MIR1296, LOC105378333, CYP2C61P, LRRTM3, ENSG00000289325, ENSG00000237141, MYPN, AL513534.2, SUPV3L1, ENSG00000235645, ENSG00000232142, ENSG00000289739, UNC5B-AS1, RNU7-38P, SPOCK2, PLA2G12B,
ENSG00000237139, ENSG00000280238, AC022400.2, CAMK2G, C10orf55, ENSG00000232342, ENSG00000227271, ENSG00000223428, RNU6-1266P, MBL3P, ENSG00000224886, ENSG00000279359, PRXL2A, AC069540.2, MIR346, GRID1, RNU6-780P, RPL7AP8, AL138767.2, LIPM, ACTA2-AS1, MIR4679-2, MIR4679-1, ENSG00000224289, IFIT1,
SLC16A12, ENSG00000232229, AL391704.2, LINC02653, ENSG00000225118, AL358613.2, RBP4, LGI1, PLCE1, AL389885.1, PLCE1-AS1, ENSG00000237885, ENSG00000288526, RNA5SP324, PGAM1, CRTAC1, ENSG00000278752, AL513542.1, DNMBP-AS1, PDZD7, LINC01514, LBX1-AS1, ENSG00000229629, PSD, CUEDC2,
SLC68A1, SUFU, AL356608.1, CALHM3, NEURL1-AS1, COL17A1, AL162742.1, ENSG00000228261, LOC105378482, RPL7P35, AL136368.1, LOC124900297, AL592546.3, AFAP1L2, ENSG00000229668, RPL15P13, TRUB1, LOC107984273, CCDC172, ENSG00000227096, ENSG00000258114, LINC02674, ENSG00000225155, ENSG00000213574, DENND10,
ENSG00000228485, GRK5-AS1, ENSG00000289966, PLPP4, AC063960.2, BTBD16, DMBT1, CHST15, AL445237.1, ENSG00000234016, ENSG00000223528, ENSG00000232259, AL355537.1, AL355531.1, AL157832.1, AL450307.1, LINC01164, FP565171.1, ENSG00000279982, LINC02870, ENSG00000229081, ENSG00000224758, KNDC1, UTF1, CALY,
AL360181.1, ECHS1, MIR3944, SYCE1, AL731769.2, CLUHP5, DUX4L28, ENSG00000251661, AC136475.4, AC136475.9, DRD4, PNPLA2, PRADX, CTSD, MIR7847, MRPL23, MIR483, MIR4686, ENSG00000276105, ENSG00000276494, ENSG00000274740, NAP1L4, AC109309.1, AC127526.5, AC127526.4,
ENSG00000224555, OR52K1, OR51D1, OR51A9P, ENSG00000221031, ENSG00000285498, BGLT3, ENSG00000236248, OR52U1P, OR56A1, ENSG00000289150, OR56B3P, APBB1, DCHS1, GVINP1, OR2D3, OR10AB1P, COX6CP5, AC091053.1, NRIP3-DT, SCUBE2, MIR5691, RPL23AP65, LOC101928008, AC011092.3,
RNU6ATAC33P, USP47, AC013549.3, RASSF10, ENSG00000254670, ENSG00000240454, SPON1, ENSG00000255040, AC103794.1, SOX6, RNU6-593P, KCNC1, MRGPRX5P, MRGPRX11P, MRGPRX10P, DBX1, NELL1, ENSG00000289944, ENSG00000171714, LUZP2, AC110058.1, FSHB, ELP4, IMMP1L, ENSG00000285283,
ENSG00000273677, ENSG00000273908, ENSG00000277119, ENSG00000255207, ENSG00000284969, ENSG00000220204, ELF5, ENSG00000255427, PDHX, APIP, SLC1A2-AS2, AC090692.2, AC090692.1, COMMD9, ENSG00000270588, LRRC4C, ENSG00000255563, ENSG00000255300, ENSG00000255109, ENSG00000254725, ENSG00000271028, ACCSL, CD82, TSPAN18-AS1, LINC02685,
AC018716.2, MAPK8IP1, FREY1, AC068385.1, CREB3L1, LRP4, PACSIN3, MIR3161, ENSG00000254801, PHKG1P3, OR5F2P, OR5AQ1P, LRRC55, RN7SL605P, SERPING1, MIR130A, BTBD18, OR5AZ1P, OR9L1P, OR10Q2P, OR5B15P, GLYATL1-AS1, ENSG00000288788, ENSG00000254799, LOC102723575,
OR10V2P, TCN1, ENSG00000270929, OOSP1, OOSP2, ENSG00000255331, MS4A4E, AP000777.1, RN7SL23P, LOC105369329, RPLP0P2, MYRF, FADS3, AP003064.1, RNU6-118P, TEX54, SNHG1, SNORD25, SNORD27, SNORD26, SLC22A25, ENSG00000256847, PLAAT5, PLAAT4, ENSG00000271100,
PYGM, MIR194-2HG, NAALADL1, MRPL49, FAU, AP000944.1, ENSG00000277599, ENSG00000279243, MASCRNA, TALAM1, ENSG00000279093, ENSG00000214659, AP001266.2, CST6, ENSG00000289560, AP001107.6, BBS1, MIR3163, SYT12, ENSG00000179038, AP003385.3, ENSG00000239559, MIR6753, AP002807.1, AP003096.1,
CPT1A, AP003071.3, FGF3, AP007216.1, LINC02753, MIR548K, SHANK2, ENSG00000254924, ENSG00000284625, NUMA1-AS1, FOLR1, INPPL1, AP000593.3, LOC105369376, ENSG00000256633, ENSG00000256007, ATG16L2, ENSG00000285693, P2RY2, LOC124902709, ENSG00000256448, LOC100419713, PLEKHB1, AP003717.1, LOC124902824,
ENSG00000254974, LIPT2, LIPT2-AS1, AP001922.6, AP003031.1, ENSG00000254915, WNT11, LRRC32-AS1, AP001189.3, ENSG00000254988, ENSG00000255115, ENSG00000288393, AP003086.2, TENM4, AP000893.2, CCDC89, SYTL2, ENSG00000254479, PRSS23, NOX4, ENSG00000279045, ENSG00000255170, ENSG00000280093, LINC02746, ENSG00000290774,
ENSG00000233737, AP003969.1, DEUP1, HEPHL1, IZUMO1R, AP000786.1, AP000779.1, CNTN5, PGR, ENSG00000282728, AP000942.2, RNU6-952P, LOC102723838, ENSG00000256035, MMP3, RPL21P96, DDI1, CASP5, CARD16, ENSG00000254433, ENSG00000255065, ENSG00000270969, ELMOD1, ENSG00000254702, AP003027.1,
ENSG00000270423, RDX, BTG4, MIR34C, MIR34B, LAYN, RNU6-893P, LINC02762, LINC02763, AP003100.1, USP28, AP002755.1, NNMT, ENSG00000246100, ENSG00000236437, APOC3, TAGLN, AP000892.3, FXYD6, FXYD6-FXYD2, TMPRSS13, CD3G, ENSG00000255422, CXCR5, UPK2,
ENSG00000254590, LOC124902771, POU2F3, POU2F3-AS1, MIR125B1, OR10S1, OR10G6, OR8D1, ENSG00000254976, OR8B12, OR8A1, PANX3, VSIG2, HEPACAM, AP001318.1, LOC101929473, ENSG00000289093, TP53AIP1, TMEM45B, ENSG00000287426, ENSG00000289223, ENSG00000255535, ADAMTS8, ENSG00000236616, AP003486.1,
OPCML, AP004606.1, ENSG00000254481, LINC02706, ENSG00000256263, RNU4ATAC16P, LINC00940, ENSG00000256837, AC005414.1, ENSG00000256902, ENSG00000255669, AC005841.1, FGF23, GALNT8, GAU1, KCNA6-AS1, KCNA5, NTF3, ENSG00000255973, ANO2, CD27, SCARNA11, ACRBP, LAG3, CD4,
CDCA3, ENO2, U47924.1, C1S, RNU6-485P, CLEC4C, RPS20P29, ENSG00000255885, FOXJ2, FAM90A1, ALG1L10P, ENSG00000256552, ENSG00000284687, CLEC4D, ENSG00000246115, CLEC4E, AC006581.1, LINC00612, A2M-AS1, A2M, ENSG00000256720, ENSG00000231503, LINC00987, CLEC2D, CLECL1P,
AC091814.1, KLRF2, CLEC12B, CLEC9A, ENSG00000256803, CLEC1A, CLEC7A, ENSG00000255958, KLRD1, KLRC1, SLC25A39P2, YBX3, AC008115.1, ENSG00000270296, RNU6-491P, ENSG00000256134, ENSG00000256756, PLCZ1, CAPZA3, LINC02955, SOX5-AS1, RN7SL38P, ENSG00000278969, AC023510.1, SSPN-AS1,
ENSG00000271418, AC092747.1, ENSG00000256056, REP15, RN7SKP15, ENSG00000274075, AC012150.2, AC009318.2, OVCH1, AC024940.6, DENND5B-AS1, RPL31P50, ENSG00000256843, RNU6-1069P, LINC02406, ABCD2, REDIC1, AC079684.1, ENSG00000240759, AC009464.1, KNOP1P2, AC025031.4, AC008083.3, AC008083.2, ENSG00000257906,
COL2A1, AC004801.3, ENSG00000279875, OR11M1P, ENSG00000271547, DRC2, RPL32P27, PRPH, C1QL4, AC020612.3, FAIM2, AQP5-AS1, AC008147.2, TMPRSS12, RPL35AP29, AC068987.1, FIGNL2, ANKRD33, ENSG00000257137, LINC00592, ENSG00000257649, KRT7-AS, AC121757.1, ENSG00000258253, KRT6B,
KRT5, ENSG00000257343, BTBD10P1, KRT4, ENSG00000257389, ENSG00000257808, LOC122455340, AC076968.1, ENSG00000277994, ENSG00000273049, HOXC8, AC078778.1, AC027287.2, ENSG00000290814, AC073896.5, IL23A, ENSG00000274823, SNORD59A, ENSG00000258679, LOC390332, ACKR5, ZBTB39, LRP1, INHBE, MIR6758,
DTX3, LRIG3-DT, AC108721.1, AC080011.1, AC078789.1, ENSG00000240027, AC020611.2, C12orf56, ENSG00000255700, AC026124.2, ENSG00000225422, ENSG00000256077, AC025423.1, ENSG00000256664, ENSG00000257302, LGR5, ENSG00000288530, ENSG00000257364, ENSG00000188646, ENSG00000257823, ENSG00000257941, AC079030.1, ENSG00000289040, ENSG00000257894, PPFIA2-AS2,
RPL6P25, ALX1, ENSG00000289384, AC009522.1, ENSG00000258290, CCER1, CLLU1, CLLU1-AS1, ENSG00000257512, PLXNC1-AS1, ENSG00000236349, ENSG00000289510, USP44, NTN4, CFAP54, BLTP3B, BLTP3B-DT, AC010205.1, RNU6-101P, RNA5SP368, ENSG00000257254, ENSG00000257415, STAB2, ENSG00000257681, NT5DC3
